# TBX10 (T-box transcription factor 10)

Organism: Homo sapiens
Source: ChEA3 tissue library, heart
Content: genes co-expressed with the factor in samples of this tissue

Co-expressed genes (300):
PCDHAC1, KIF26B, RP11-1348G14.6, ADGRB2, OBSL1, NKX2-6, SLC34A3, ZSCAN1, RIMS3, GJA3, FAM201B, SORCS1, TRPC3, FBN2, PCDHA14, LRRN4, RP11-262H14.5, PCDHA2, PCDHAC2, KCNH7, KNDC1, ANKRD63, C1QTNF4, NTN3, TBX2,
POTEE, KLHL14, CPS1, HCN4, CNTN5, GRIA4, IRX2, IGFALS, PRRT4, PCDHA10, PCDHA11, COL11A2, CACNA1D, AP000344.4, IRX1, KRT17P8, IRX4, SHROOM2, NKX2-5, CACNA1G, ARHGAP45, SDK2, SPATA25, GNRHR2P1, EPPK1,
CENPVL3, SMAD6, RP11-561C5.4, ADAMTS19, PCDHB8, MAN1C1, UNC5CL, MMP15, KCNQ5, RGPD2, COL22A1, PNMA8A, MIR1915HG, SORCS3, PCDHB2, PCDHA8, JPH3, ADGRG7, ATP6V1G1P4, PCDHA3, RTN4RL1, FAM171A2, BNIP3, MEIS2, EPHB3,
KIF26A, ERBB2, WDR86, CACHD1, GLTPD2, LBH, ATP1A1, PSAPL1, RNF224, OTOGL, RP11-544M22.13, VWDE, GATA5, PCDHA6, BMP2, SEMA6D, RP11-290H9.2, SLIT1, POTEF, USH1G, PNMA8B, NRXN1, COL4A5, MAGEF1, PTPRD,
GAPDHP21, PFKP, EXTL3, AC080125.1, KIAA0319, DACT1, EGLN1P1, IGSF3, MAGED2, NEURL2, SRCIN1, COL18A1, NISCH, AHNAK2, PPFIA4, RP11-344E13.1, ACY3, VCAM1, ZSWIM5, OGDHL, PDGFD, MGAT3, SREBF2, RP1-161N10.1, CNNM1,
BAMBI, XPO4, DKKL1, DHRS13, CACNG6, WFIKKN1, IRX2-DT, PDK3, CELSR1, LRFN1, PLD3, ANKRD16, SMTNL2, PTH1R, ASPNAT, CFTR, RPS26P6, SMO, PCDHA13, PCDHB15, ZNF497, KCNN1, ZNF503, CABIN1, PAQR6,
FOXO6, RPSAP33, MCRIP2P1, SEPTIN9, UNC5B, WNT2, RBPMS2P1, POTEI, IFT140, EGFEM1P, PGAM1P10, BMP7, PPP1R14BP5, XKRX, CACNA1H, IRF2BPL, HAND2, PCDHB5, TAFA4, FREM2, TLE6, NYNRIN, ABCA7, NAP1L3, TRIM24,
ZNRF3, GAL3ST3, NELL1, PLEKHH1, ZNF837, BMP5, LTBP1, DOK4, TSPYL3, B4GALNT4, PRDM16, AMH, DNMT3A, ASTN1, KLF2P1, SPSB4, ALPK2, HK2, KNOP1P4, KCTD12, CCDC8, AL034550.1, PTPRS, CTPS2, ADRA2B,
CYP4F27P, NDN, OR52D1, REEP6, KDM5C, CYFIP2, ZNF74, GOLGA8A, CUL7, WNT11, RP11-57G22.1, TNNI1, MEGF8, PRSS50, CTB-60B18.23, CITED2, ZMYM3, CDH3, CORO7-PAM16, ZNF512B, DOC2GP, QPRT, CAMSAP3, MSX2, RCSD1,
SH3GL3, PGAM1, DNAJC6, ARHGEF4, ZNF516, USP22, RXRG, RP11-554D14.2, DEAF1, STK26, TMEM132A, MAGEL2, COL13A1, FGF16, SLC9A3, RASSF5, ZNRF2, ESPNP, MDFI, ID4, ZCCHC12, NINL, BBLN, RP11-216N14.5, OR13E1P,
CMTM4, MAT1A, CCDC60, ICAM4, PLPPR3, RHPN1, SDK1, ALOX12B, ERC2, SLC16A8, ENO1, ANXA6, RP11-554D14.4, PGK1, SOX12, ARHGAP42, DDI1, HEPH, SAMD11, RP11-757F18.3, C16orf96, IL17D, PCDHB10, TNRC18, PCDHB12,
AHCYL2, AKR7A2P1, EPB41L3, LLGL1, PAWRP1, EEF2, GTF3C1, RADIL, RIMBP3B, BTAF1, TSHZ2, ALK, PRMT6, PPFIA2, SLC26A11, PRRC2B, APBA2, RSPH14, NKPD1, EZR, EHMT2, KRT8P4, RP11-120I21.3, C2orf72, AC109631.1
